# PMC10537781__F9

Organism: Homo sapiens
Source: Harmonizome dataset PFOCR Pathway Figure Associations 2024
Set type: pathway
Association: protein-pathway associations extracted from figures in published literature
Measurement: association by literature curation

African swine fever virus I10L protein inhibits the NFKB signaling pathway by targeting IKKB (Pathway Figure Optical Character Recognition, )

Genes (8):
IRAK1 MYD88 TAB1 TAB2 TRADD TRAF2 TRAF4 TRAF6

Study: PMC10537781
Link: https://pfocr.wikipathways.org/figures/PMC10537781__F9.html
